GO term: U5 snRNP
Species: Canis lupus familiaris
Database: Gene Ontology annotations
Description: A ribonucleoprotein complex that contains small nuclear RNA U5, a heptameric ring of Sm proteins, as well as several proteins that are unique to the U5 snRNP, most of which remain associated with the U5 snRNA both while the U5 snRNP is free or assembled into a series of spliceosomal complexes.
Identifier: GO:0005682
Synonyms: snRNP U5
Parent terms: is a spliceosomal snRNP complex
Aspect: cellular component
Evidence codes: IBA biological aspect of ancestor; IEA electronic annotation

Genes annotated directly (5):
- A0A8I3NPH2: part of, IBA
- CD2BP2 (CD2 cytoplasmic tail binding protein 2): part of, IEA; IBA
- SNRPB (small nuclear ribonucleoprotein polypeptides B and B1): part of, IBA
- SNRPD2 (small nuclear ribonucleoprotein D2 polypeptide): part of, IBA
- TSSC4 (tumor suppressing subtransferable candidate 4): is active in, IEA | part of, IBA

Genes annotated directly: part of, IBA; IEA (11):
- A0A8I3MN89
- A0A8I3N8H4
- A0A8I3NQJ9
- A0A8I3NW38
- A0A8I3P279
- A0A8I3Q5I9
- A0A8I3S472
- LOC111098242 (small nuclear ribonucleoprotein G-like)
- PRPF8 (pre-mRNA processing factor 8)
- SNRPE (small nuclear ribonucleoprotein polypeptide E)
- TXNL4A (thioredoxin like 4A)

Genes annotated directly: part of, IEA (8):
- PRPF18 (pre-mRNA processing factor 18)
- SNRNP40 (small nuclear ribonucleoprotein U5 subunit 40)
- A0A8I3QC65
- PRPF6 (pre-mRNA processing factor 6)
- SNRPG (small nuclear ribonucleoprotein polypeptide G)
- LOC100684393 (small nuclear ribonucleoprotein-associated proteins B and B')
- DDX23 (DEAD-box helicase 23)
- TXNL4B (thioredoxin like 4B)
